Set: Hypertensive chronic kidney disease
Species: Homo sapiens
Database: Enrichr library PheWeb 2019
Set type: genes mapped to variants associated with a trait
Resource: http://pheweb.sph.umich.edu/

Genes (21):
- ADGRL3 (adhesion G protein-coupled receptor L3)
- ADRA1D (adrenoceptor alpha 1D)
- AHNAK (AHNAK nucleoprotein)
- BCAT1 (branched chain amino acid transaminase 1)
- CERS4 (ceramide synthase 4)
- DYNC1I1 (dynein cytoplasmic 1 intermediate chain 1)
- FAM133B (family with sequence similarity 133 member B)
- FAM180A (family with sequence similarity 180 member A)
- KDR (kinase insert domain receptor)
- MATN1 (matrilin 1)
- NAP1L3 (nucleosome assembly protein 1 like 3)
- NOVA1 (NOVA alternative splicing regulator 1)
- NPHP4 (nephrocystin 4)
- PCDH10 (protocadherin 10)
- PDGFD (platelet derived growth factor D)
- PSD3 (pleckstrin and Sec7 domain containing 3)
- RBM39 (RNA binding motif protein 39)
- UBL3 (ubiquitin like 3)
- ZDHHC14 (zDHHC palmitoyltransferase 14)
- ZNF461 (zinc finger protein 461)
- ZNF862 (zinc finger protein 862)
